Gene set: PMC3179938__F3
Species: Homo sapiens
Database: Harmonizome dataset PFOCR Pathway Figure Associations 2023
Description: Top IPA generated network (Pathway Figure Optical Character Recognition, )
Study: PMC3179938
Link: https://pfocr.wikipathways.org/figures/PMC3179938__F3.html
Set type: pathway

Genes (10):
ALOX12 ALOX15 CD40 IRGM KLRB1 LILRA2 PIBF1 PLIN2 SOCS4 ZNF668
